Organism: Homo sapiens
Source: miEAA, GO Annotations indirect mature

microRNAs (54):
- hsa-miR-5193
- hsa-miR-3622b-5p
- hsa-miR-148b-3p
- hsa-miR-6727-3p
- hsa-miR-378a-5p
- hsa-miR-6860
- hsa-miR-4284
- hsa-miR-483-3p
- hsa-miR-6514-3p
- hsa-miR-1237-3p
- hsa-miR-6778-3p
- hsa-miR-148a-3p
- hsa-miR-6791-3p
- hsa-miR-6829-3p
- hsa-miR-7110-3p
- hsa-miR-6862-5p
- hsa-miR-520f-3p
- hsa-miR-660-3p
- hsa-miR-345-5p
- hsa-miR-1285-3p
- hsa-miR-4264
- hsa-miR-1470
- hsa-miR-516b-3p
- hsa-miR-4253
- hsa-miR-98-5p
- hsa-miR-612
- hsa-miR-6873-3p
- hsa-miR-6817-3p
- hsa-miR-216a-5p
- hsa-miR-6836-3p
- hsa-miR-4667-3p
- hsa-miR-9-3p
- hsa-miR-6847-3p
- hsa-miR-24-3p
- hsa-miR-3945
- hsa-miR-152-3p
- hsa-miR-6811-3p
- hsa-miR-216b-5p
- hsa-miR-942-5p
- hsa-miR-10a-5p
- hsa-miR-4797-3p
- hsa-miR-302c-3p
- hsa-miR-5189-5p
- hsa-miR-1248
- hsa-miR-6747-3p
- hsa-miR-516a-3p
- hsa-miR-4722-3p
- hsa-miR-302a-5p
- hsa-miR-4469
- hsa-miR-7162-5p
- hsa-miR-3187-5p
- hsa-miR-484
- hsa-miR-6749-3p
- hsa-miR-214-5p

microRNA set: L-iditol 2-dehydrogenase activity (GO:0003939)
